Organism: Homo sapiens
Source: DisGeNET, all sources
Class: Disease or Syndrome

Score below 0.1, mostly text-mined (6):
IL17A, STAT3, TNIP1, IL17B, IL20, IL22

Disease: Psoriatic conditions
UMLS: C1697846
